Organism: Homo sapiens
Source: Probes & Drugs

Targets (24):
- GABRA5 (gamma-aminobutyric acid type A receptor subunit alpha5): biochemical pActivity 7.96
- GABRG2 (gamma-aminobutyric acid type A receptor subunit gamma2): biochemical pActivity 7.96
- GABRG1 (gamma-aminobutyric acid type A receptor subunit gamma1): biochemical pActivity 7.96
- MAPT (microtubule associated protein tau): biochemical pActivity 4.75
- MEN1 (menin 1): biochemical pActivity 4.4
- GABRA6 (gamma-aminobutyric acid type A receptor subunit alpha6): biochemical pActivity 7.96
- GABRR3 (gamma-aminobutyric acid type A receptor subunit rho3): partial agonist; biochemical pActivity 6.34
- GABRA3 (gamma-aminobutyric acid type A receptor subunit alpha3): biochemical pActivity 7.96
- GABRB3 (gamma-aminobutyric acid type A receptor subunit beta3): biochemical pActivity 7.96
- GABRA2 (gamma-aminobutyric acid type A receptor subunit alpha2): biochemical pActivity 7.96
- GABRR1 (gamma-aminobutyric acid type A receptor subunit rho1): partial agonist; biochemical pActivity 5.9; cellular pActivity 5.85
- GABRB1 (gamma-aminobutyric acid type A receptor subunit beta1): biochemical pActivity 7.96
- GABRB2 (gamma-aminobutyric acid type A receptor subunit beta2): biochemical pActivity 7.96
- GABRA1 (gamma-aminobutyric acid type A receptor subunit alpha1): biochemical pActivity 7.96
- GABRQ (gamma-aminobutyric acid type A receptor subunit theta): biochemical pActivity 7.96
- GABRE (gamma-aminobutyric acid type A receptor subunit epsilon): biochemical pActivity 7.96
- GABRA4 (gamma-aminobutyric acid type A receptor subunit alpha4): biochemical pActivity 7.96
- GABRG3 (gamma-aminobutyric acid type A receptor subunit gamma3): biochemical pActivity 7.96
- TSHR (thyroid stimulating hormone receptor): biochemical pActivity 4.5
- GABRD (gamma-aminobutyric acid type A receptor subunit delta): biochemical pActivity 7.96
- TDP1 (tyrosyl-DNA phosphodiesterase 1): biochemical pActivity 6.8
- KMT2A (lysine methyltransferase 2A): biochemical pActivity 4.4
- GABRR2 (gamma-aminobutyric acid type A receptor subunit rho2): partial agonist; cellular pActivity 5.85
- GABRP (gamma-aminobutyric acid type A receptor subunit pi): biochemical pActivity 7.96

Compound: MUSCIMOL
